alanine-tRNA ligase activity
Saccharomyces cerevisiae S288C, Gene Ontology annotations

Catalysis of the reaction: ATP + L-alanine + tRNA(Ala) = AMP + diphosphate + L-alanyl-tRNA(Ala).

Identifier: GO:0004813
Synonyms: alanyl-tRNA synthetase activity
Parent terms: is a aminoacyl-tRNA ligase activity
Aspect: molecular function
Evidence codes: IBA biological aspect of ancestor; IEA electronic annotation; IMP mutant phenotype

Genes annotated directly (1):
- ALA1 (alanine--tRNA ligase): enables, IMP PMID:7761427; IEA; IBA
